# Brain Dysfunction in Phenylketonuria

Organism: Homo sapiens
Source: Enrichr library Elsevier Pathway Collection
Set type: genes taking part in a curated pathway
Resource: http://www.transgene.ru/disease-pathways/

Genes (9):
TH PC DDC IDH2 TPH2 ACO2 GLUD1 CS SLC7A5
